# keratocyst

Organism: Homo sapiens
Source: Harmonizome dataset GeneRIF Biological Term Annotations
Set type: biological term
Association: gene-biological term associations from literature-supported statements describing functions of genes
Measurement: association by literature curation

Cysts found in the jaws and arising from epithelium involved in tooth formation. They include follicular cysts (e.g., primordial cyst, dentigerous cyst, multilocular cyst), lateral periodontal cysts, and radicular cysts. They may become keratinized (odontogenic keratocysts). Follicular cysts may give rise to ameloblastomas and, in rare cases, undergo malignant transformation. (BRENDA Tissue and Enzyme Source Ontology, BTO_0005216)

Genes (3):
- CCND1 (cyclin D1)
- NCAM1 (neural cell adhesion molecule 1)
- VEGFA (vascular endothelial growth factor A)
